Transcription factor: ZNF423 (zinc finger protein 423)
Species: Homo sapiens
Database: ChEA3 tissue library, adipose
Content: genes co-expressed with the factor in samples of this tissue

Co-expressed genes (300):
IQCN, TSLIG3C, BAIAP3, TRPM6, VWA5B1, GTF2IP7, MPLKIP, ZNF16, SCML4, FAM131A, AC013474.4, SLC25A21, RNASE10, CTTNBP2, MAP1LC3B2, DZIP1L, ZNF763, RGL3, SRGAP2D, ZIK1, C11orf71, TBXA2R, TRIM68, INO80B, AFG2B,
AFG3L1P, RP11-77H9.1, RP11-408P14.1, MTCO2P12, ANKS4B, CC2D1A, EZH2, LTC4S, RGN, MTATP8P2, PPARD, SEMA6C, COQ10A, IL23A, LRCH3, GRIA4, DGKQ, TMEM185A, DNAJC14, TMEM179B, CIPC, DRG2, ZNF383, PPP1R16B, FZD5,
ZNG1C, UBE3B, ZER1, CCDC162P, FGD3, VWA8, SGPL1, RCN1P2, BOLA3, DACT3, SLC25A18, MALSU1, BACE2, RNASEH2C, EP400, SEC22A, ARHGEF10L, ADH1C, KIAA0319L, CEP192, CAMK2G, C3orf62, SRD5A3, LRRN3, OTUB1,
INSIG2, BACC1, ADAP2, ERBB3, CASKIN2, N4BP1, NT5C3B, MRPL49, SNX7, ZNF469, ZNF219, MACC1, SMC1A, HTT, RAPGEF2, SEC22C, MMP25, PRPF8, PDP2, FAM3A, RASGRP3, MESD, CXCL16, RUFY3, MOB3A,
PRR5, ZMIZ1, VSIG4, LLPH, ITGAM, ZNF761, OSTF1, ARHGAP35, NPC1, PPIG, AC006509.7, PNPLA6, FER, RNF103, CIC, AKIRIN1, DENND10, SUPT6H, MRPS7, GNPTAB, DTWD1, H2AC25, COG3, EMC4, THOC2,
ANKRD36C, RHOXF2B, SH3BP2, RSPRY1, SHANK3, FXR2, MAVS, RABEP1, ZFHX3, FTO, BCL2L13, LCMT2, TLCD4, ZBTB4, ITPK1, FBXO9, SLCO2B1, CFAP97, CORO1A, PHC3, MIGA1, ATP5MC3, AKT3, AKT2, BIN1,
DDX52, PLEKHA1, RBPJ, MAML3, NFIC, MAPK9, SORT1, ARIH1, PLEKHM2, PDXDC1, MTCL2, PISD, HYPK, SPDYE16, KIAA1328, AKAP12, RPAP2, GATAD2B, CSPG4, MTRNR2L3, CREBBP, NCOA6, RBBP7, MTND4P21, HNRNPUL2-BSCL2,
BLOC1S6, UTRN, RP11-274B21.1, CALCRL, MIPOL1, KPNA4, OLFML2A, SPEN, FMO8P, ERC1, NOPCHAP1, SRCAP, SYNE2, ADGRL1, JUND, STXBP1, NHSL2, ATXN2, ADAMTSL3, NFIA, MTND1P35, MTND4P34, RPS2P44, EP300, RP11-325O24.5,
RASEF, FAM228B, CYP3A5, AC073333.1, OR5P1P, KMT2A, BMPR2, PGM5P2, FRK, PRDM2, KCNB1, KLF3P1, MTND6P16, FAM193A, C2CD3, CTD-2026D23.1, C4BPB, PCDHB11, HIPK2, AC008072.1, KLF8P1, MRNIP, AC090094.1, BPTF, HECTD4,
PATE4, OR51F1, TREH, KLF13, MTND6P24, TBC1D8B, FAM241A, ATP9B, RP11-455G16.1, TTC34, CFAP53P1, SPDYE3, TMEM45A, RP11-157G21.2, FBXL20, OR6C64P, SRRM2, OR51V1, SPINK9, TPM3P1, BRD4, ANKRD36BP2, ASTN2, OR5A1, AC090960.1,
ZFHX4, RPL21P135, ATXN3, GINM1, KPNA5, UROS, DCLK1, MPV17L, GIMAP4, FSIP2, SLC27A5, NUP214, RP11-109M19.4, OR11G1P, MTND2P20, RDH16, POTED, RP11-8L18.2, CLASP1, RNFT2, WTIP, ATP10B, SREK1, RP11-216M21.1, RILPL1,
RUNX1T1, CTD-2613O8.1, AL023875.1, YLPM1, KMT2D, HERC2P9, WNK1, CYB5R5, WFDC1, PRR20A, PRR20B, PRR20D, PRR20E, MCF2L2, CNOT4, POLR2J3, OR7D2, PDE6A, SULT1B1, OR5AP1P, MBD5, KANSL1, ANKRD36B, RP11-536C10.13, MTND4P8
